ML-7, Hydrochloride
Homo sapiens, DSigDB

Evidence: kinase inhibitor profiling, MRC panel

Targets (3):
- MYLK (myosin light chain kinase): 12.0% of control activity at 20.00uM
- PIM1 (Pim-1 proto-oncogene, serine/threonine kinase): 11.0% of control activity at 20.00uM
- PIM3 (Pim-3 proto-oncogene, serine/threonine kinase): 7.0% of control activity at 20.00uM
